Organism: Homo sapiens
Source: DisGeNET, all sources
Class: Mental or Behavioral Dysfunction

Score 0.3 or more (118):
DRD2, CNR1, SLC6A4, FAAH, NRCAM, ASTN1, CDH13, CYP2C19, CYP2D6, GRM5, NPY, PLG, ADARB2, ATP1B1, CFTR, CHRM2, CHRNA5, DDX1, DNAH8, DOCK1, DSCAM, EHHADH, ETV6, FHIT, GRIA4,
GRIK2, GRM7, INSR, AFF3, ABLIM1, MSRA, MYO6, OPRD1, OPRM1, PBX1, PDE1C, PMAIP1, PRKCE, PRKCH, QSOX1, RAD51B, SLC10A2, SLC22A3, EIPR1, CSRP3, BCAR3, MKNK1, PRPF4, PIWIL1, NRXN3,
AKAP7, CXCL14, CHD1L, SLK, FARP1, PATJ, ABCC4, KLF12, PLA2R1, LIMCH1, SAMD4A, XPO6, FKBP15, SYNE1, RHBDD3, TIAM2, FAM184B, CTNNA3, CD274, NME7, POLR1D, SLC45A2, MPC1, CHCHD3, APPL2,
CCDC91, PACS1, FRMD4A, WDR11, PARVA, MYO5C, TENM2, GBA3, XYLT1, CSMD1, CDCP1, PCDH15, FAM184A, ZNF385D, TTC21B, THSD4, SEMA6D, CSRNP3, ZNF606, FHOD3, COLEC12, LRMDA, RTL6, HYCC1, AGBL4,
ZNF804A, CADPS2, SLC2A13, XKR4, CSMD3, ANO4, BPIFA2, MACROD2, MPP7, SPMIP5, LDLRAD3, OR51E1, C19orf18, ZNF366, CERS6, HSPA12A, TMPRSS7, C5orf63

Score below 0.1, mostly text-mined (67):
- BDNF (brain derived neurotrophic factor)
- DRD4 (dopamine receptor D4)
- COMT (catechol-O-methyltransferase)
- OPRK1 (opioid receptor kappa 1)
- SLC6A3 (solute carrier family 6 member 3)
- DDX53 (DEAD-box helicase 53)
- CNR2 (cannabinoid receptor 2)
- FLOT2 (flotillin 2)
- GABRA2 (gamma-aminobutyric acid type A receptor subunit alpha2)
- HTR1B (5-hydroxytryptamine receptor 1B)
- EPCAM (epithelial cell adhesion molecule)
- MAOA (monoamine oxidase A)
- PDYN (prodynorphin)
- PON1 (paraoxonase 1)
- TBXT (T-box transcription factor T)
- NPS (neuropeptide S)
- NAT1 (N-acetyltransferase 1)
- ABAT (4-aminobutyrate aminotransferase)
- ACACA (acetyl-CoA carboxylase alpha)
- ANK3 (ankyrin 3)
- APOE (apolipoprotein E)
- BCHE (butyrylcholinesterase)
- CNP (2',3'-cyclic nucleotide 3' phosphodiesterase)
- CREM (cAMP responsive element modulator)
- CYBB (cytochrome b-245 beta chain)
- DBH (dopamine beta-hydroxylase)
- DNASE1L3 (deoxyribonuclease 1L3)
- DRD3 (dopamine receptor D3)
- DRD5 (dopamine receptor D5)
- EPB41 (erythrocyte membrane protein band 4.1)
- ESR1 (estrogen receptor 1)
- FGF9 (fibroblast growth factor 9)
- GABRB3 (gamma-aminobutyric acid type A receptor subunit beta3)
- GH1 (growth hormone 1)
- GRM2 (glutamate metabotropic receptor 2)
- HTR2C (5-hydroxytryptamine receptor 2C)
- IL16 (interleukin 16)
- INSRR (insulin receptor related receptor)
- KRT7 (keratin 7)
- MAG (myelin associated glycoprotein)
- MAOB (monoamine oxidase B)
- MT1E (metallothionein 1E)
- OXTR (oxytocin receptor)
- POMC (proopiomelanocortin)
- PRL (prolactin)
- SLC18A2 (solute carrier family 18 member A2)
- SNCA (synuclein alpha)
- TAL1 (TAL bHLH transcription factor 1, erythroid differentiation factor)
- XBP1 (X-box binding protein 1)
- CXCR4 (C-X-C motif chemokine receptor 4)
- WASF1 (WASP family member 1)
- ZFYVE9 (zinc finger FYVE-type containing 9)
- HOMER2 (homer scaffold protein 2)
- HOMER1 (homer scaffold protein 1)
- BMS1 (BMS1 ribosome biogenesis factor)
- OLIG2 (oligodendrocyte transcription factor 2)
- SIGMAR1 (sigma receptor chaperone 1)
- PDE10A (phosphodiesterase 10A)
- NCS1 (neuronal calcium sensor 1)
- SGSM3 (small G protein signaling modulator 3)
- SCLY (selenocysteine lyase)
- SAR1A (secretion associated Ras related GTPase 1A)
- AZI2 (5-azacytidine induced 2)
- PARP9 (poly(ADP-ribose) polymerase family member 9)
- DNER (delta/notch like EGF repeat containing)
- BTBD8 (BTB domain containing 8)
- C20orf181 (chromosome 20 putative open reading frame 181)

Disease: Substance abuse problem
UMLS: C0740858
